StemCell_Ng08_62genes
Homo sapiens, GeneSigDB

Table S5. Putative Chondrogenic markers identified from ANOVA and post hoc analysis Expression profiles of these genes are shown in Figure 1(C).

Tissue: Stem Cell
Study organism: Human
Platform: Illumina HumanWG 6 V1
Source paper: PMID 18332228, TableS51

Genes (60):
CAV1, LRRC17, HBEGF, ITGB1, MORF4L2, RPLP1, CLU, PLPP3, ADAMTS1, DAPK1, CHPF, CDKN2B, SQOR, THBS1, PTK7, ACTG1, MFAP4, RUNX1, SERPINE2, ANKH, COL8A2, ADAMTS4, CNIH1, C14orf132, SDC1,
CITED2, ALDOA, MAP3K4, CDKN2A, ENPP1, RPL18A, BGN, ALCAM, TPT1, IL11, PMEPA1, ZFP36L2, PTX3, DCN, EIF3M, ISLR, TGFB3, PRRX1, TCF4, ALDH1A3, HSPA8, ACTR2, TNFRSF11B, NOS2, KNSTRN,
RPL30, AEBP1, OLFML2B, UGCG, CCBE1, DUSP1, CMTM3, ZFP36, CRIM1, IVNS1ABP
